# CUCUGUG

Organism: Mus musculus
Source: miEAA, miRBase Seed family mature

microRNAs (1):
mmu-miR-7021-3p
